# TG(20:3(5Z,8Z,11Z)/16:1(9Z)/20:4(5Z,8Z,11Z,14Z))

Organism: Homo sapiens
Source: Harmonizome dataset HMDB Metabolites of Enzymes
Set type: metabolite
Association: protein-metabolite associations by manual literature curation
Measurement: association by literature curation

Genes (34):
PNLIPRP1, MGLL, APOA4, P4HB, PLB1, MOGAT3, APOE, PNLIPRP2, DGAT2, PNPLA3, MOGAT2, CEL, APOA5, CD36, SLC27A1, CES1, LIPC, LIPG, PNLIP, DGAT1, LPL, CETP, LIPE, MTTP, PNPLA4,
LIPA, APOA1, CPT1B, LIPF, APOC3, APOB, CPT1A, MOGAT1, CPT2

Link: http://www.hmdb.ca/metabolites/HMDB51020
